Organism: Homo sapiens
Source: Enrichr library Rummagene signatures
Set type: gene sets mined from supplementary tables of open-access papers
Resource: https://rummagene.com/

Labelled up (102):
AURKB, BYSL, CAD, CD320, CD44, CDC25A, CDCA7, CDK4, CDKN3, CDT1, CEMIP, CLDN2, COG8, CRTAP, CTPS1, DCUN1D5, DDX10, DDX20, DDX21, DDX56, DKC1, EIF5A2, ENC1, ETS2, ETV4,
EXOSC4, EXOSC9, FAM89B, FARSA, FOXQ1, GAR1, GEMIN5, HEATR1, HES6, HILPDA, HNRNPDL, IMP4, MET, METTL1, MRPL36, MRPS12, MRPS26, MRPS30, MRTO4, MYBBP1A, NIFK, NLE1, NOB1, NOC3L, NOP16,
NOP56, NPRL3, NXT1, ODC1, PDCD11, PHLDA1, POLR1B, POLR1C, POLR1D, PPAN, PPAN-P2RY11, PPIL1, RABEPK, RHEB, RRP12, RRP1B, RRP7A, RRP7BP, RRP9, SCD, SF3A2, SINHCAF, SLC19A1, SLC29A2, SLC39A10,
SLC3A2, SLC7A5, SORD, SOX4, SOX9, SRM, TEAD4, TMEM97, TP53RK, TREX2, TRMT1, TSPAN5, TWNK, UBIAD1, UTP14A, UTP14C, UTP4, WDR12, WDR3, WDR74, WDR77, XPOT, YAP1, ZNF511, ZNF593,
ZNF703, ZPR1

Set: PMC4388387-pone.0122333.s005.xlsx-270 WTG up-Van Der Flier Et Al 2007
Study: PMC4388387
